# CP-55940 TTD 00007306

Organism: Homo sapiens
Source: Enrichr library DSigDB
Set type: genes related to a drug: targets, kinase assay hits, perturbation signatures and literature links
Resource: http://tanlab.ucdenver.edu/DSigDB/DSigDBv1.0/

Genes (15):
ADAM10, ATAD5, ATXN2, CNR1, CNR2, CYP2C9, DRD3, IDH1, IL1B, KCNH2, KCNK3, OPRM1, PPP5C, SMAD3, TDP1
